# amyloid-beta clearance by transcytosis

Organism: Canis lupus familiaris
Source: Gene Ontology annotations
Aspect: biological process
Evidence codes: IBA biological aspect of ancestor; IEA electronic annotation

The process in which amyloid-beta is removed from extracellular brain regions by cell surface receptor-mediated endocytosis, followed by transcytosis across the blood-brain barrier.

Genes annotated directly (2):
- LRP1 (LDL receptor related protein 1): involved in, IBA; IEA
- LRP6 (LDL receptor related protein 6): involved in, IBA

Genes annotated directly: involved in, IEA (4):
CLTC, LRPAP1, RAB11A, RAB5A

Identifier: GO:0150093
Parent terms: is a transcytosis; is a amyloid-beta clearance
